root procambium, root meristem (part 2 of 2)
Oryza sativa, Plant Cell Marker DataBase

Plant Ontology: PO:0006307
Tissue: root meristem

Markers, scrna-seq evidence, continued:
LOC_Os05g10940, LOC_Os05g11120, LOC_Os05g11560, LOC_Os05g11900, LOC_Os05g11910, LOC_Os05g12260, LOC_Os05g12481, LOC_Os05g13790, LOC_Os05g13904, LOC_Os05g13940, LOC_Os05g14180, LOC_Os05g15230, LOC_Os05g15770, LOC_Os05g18774, LOC_Os05g20050, LOC_Os05g23130, LOC_Os05g23140, LOC_Os05g23320, LOC_Os05g23620, LOC_Os05g24601, LOC_Os05g24970, LOC_Os05g25180, LOC_Os05g25194, LOC_Os05g25310, LOC_Os05g25640,
LOC_Os05g26954, LOC_Os05g27110, LOC_Os05g27340, LOC_Os05g27530, LOC_Os05g27660, LOC_Os05g27730, LOC_Os05g27780, LOC_Os05g27790, LOC_Os05g27950, LOC_Os05g29810, LOC_Os05g29974, LOC_Os05g29990, LOC_Os05g30810, LOC_Os05g30920, LOC_Os05g30940, LOC_Os05g31290, LOC_Os05g31620, LOC_Os05g31690, LOC_Os05g31970, LOC_Os05g32150, LOC_Os05g32170, LOC_Os05g33040, LOC_Os05g33100, LOC_Os05g33210, LOC_Os05g33240,
LOC_Os05g33360, LOC_Os05g33380, LOC_Os05g33410, LOC_Os05g33430, LOC_Os05g33550, LOC_Os05g33570, LOC_Os05g33810, LOC_Os05g33820, LOC_Os05g33880, LOC_Os05g34180, LOC_Os05g34230, LOC_Os05g34260, LOC_Os05g34500, LOC_Os05g34710, LOC_Os05g35190, LOC_Os05g35290, LOC_Os05g35800, LOC_Os05g36110, LOC_Os05g36270, LOC_Os05g36290, LOC_Os05g36340, LOC_Os05g36360, LOC_Os05g37140, LOC_Os05g37190, LOC_Os05g37330,
LOC_Os05g37820, LOC_Os05g37830, LOC_Os05g37950, LOC_Os05g38040, LOC_Os05g38264, LOC_Os05g38370, LOC_Os05g38640, LOC_Os05g38880, LOC_Os05g39240, LOC_Os05g39310, LOC_Os05g39320, LOC_Os05g39580, LOC_Os05g39670, LOC_Os05g39680, LOC_Os05g39760, LOC_Os05g39960, LOC_Os05g40300, LOC_Os05g40630, LOC_Os05g41030, LOC_Os05g41210, LOC_Os05g41370, LOC_Os05g41440, LOC_Os05g41510, LOC_Os05g41620, LOC_Os05g41670,
LOC_Os05g41780, LOC_Os05g41900, LOC_Os05g41930, LOC_Os05g42190, LOC_Os05g42424, LOC_Os05g43380, LOC_Os05g43540, LOC_Os05g43570, LOC_Os05g44200, LOC_Os05g44270, LOC_Os05g44810, LOC_Os05g44900, LOC_Os05g44922, LOC_Os05g45020, LOC_Os05g45030, LOC_Os05g45280, LOC_Os05g46240, LOC_Os05g46260, LOC_Os05g46450, LOC_Os05g46480, LOC_Os05g46490, LOC_Os05g46510, LOC_Os05g46720, LOC_Os05g46830, LOC_Os05g47470,
LOC_Os05g47650, LOC_Os05g47670, LOC_Os05g47750, LOC_Os05g48010, LOC_Os05g48220, LOC_Os05g48310, LOC_Os05g48390, LOC_Os05g48450, LOC_Os05g48500, LOC_Os05g48630, LOC_Os05g48855, LOC_Os05g48900, LOC_Os05g48930, LOC_Os05g49100, LOC_Os05g49410, LOC_Os05g49420, LOC_Os05g49890, LOC_Os05g50570, LOC_Os05g50700, LOC_Os05g50730, LOC_Os05g50750, LOC_Os05g51140, LOC_Os05g51160, LOC_Os05g51180, LOC_Os05g51420,
LOC_Os05g51500, LOC_Os05g51630, LOC_Os06g01210, LOC_Os06g01360, LOC_Os06g01370, LOC_Os06g01700, LOC_Os06g01990, LOC_Os06g02240, LOC_Os06g02540, LOC_Os06g03580, LOC_Os06g03640, LOC_Os06g03660, LOC_Os06g04030, LOC_Os06g04220, LOC_Os06g04270, LOC_Os06g04280, LOC_Os06g04390, LOC_Os06g04500, LOC_Os06g04650, LOC_Os06g04880, LOC_Os06g04990, LOC_Os06g05000, LOC_Os06g05010, LOC_Os06g05020, LOC_Os06g05080,
LOC_Os06g05130, LOC_Os06g05420, LOC_Os06g05430, LOC_Os06g05440, LOC_Os06g05480, LOC_Os06g05510, LOC_Os06g05520, LOC_Os06g05880, LOC_Os06g05930, LOC_Os06g06030, LOC_Os06g06160, LOC_Os06g06230, LOC_Os06g06250, LOC_Os06g06360, LOC_Os06g06470, LOC_Os06g06790, LOC_Os06g06910, LOC_Os06g07070, LOC_Os06g07140, LOC_Os06g07210, LOC_Os06g07230, LOC_Os06g07350, LOC_Os06g07560, LOC_Os06g07600, LOC_Os06g07969,
LOC_Os06g08350, LOC_Os06g08490, LOC_Os06g08540, LOC_Os06g09270, LOC_Os06g09679, LOC_Os06g09890, LOC_Os06g09910, LOC_Os06g10020, LOC_Os06g10620, LOC_Os06g10670, LOC_Os06g10890, LOC_Os06g11130, LOC_Os06g11135, LOC_Os06g11170, LOC_Os06g11290, LOC_Os06g11740, LOC_Os06g12220, LOC_Os06g12560, LOC_Os06g12580, LOC_Os06g12910, LOC_Os06g13100, LOC_Os06g13680, LOC_Os06g13830, LOC_Os06g14370, LOC_Os06g14420,
LOC_Os06g14490, LOC_Os06g14510, LOC_Os06g14530, LOC_Os06g14780, LOC_Os06g15760, LOC_Os06g15990, LOC_Os06g16420, LOC_Os06g16919, LOC_Os06g17285, LOC_Os06g17870, LOC_Os06g19620, LOC_Os06g19690, LOC_Os06g20390, LOC_Os06g20820, LOC_Os06g20960, LOC_Os06g22870, LOC_Os06g23440, LOC_Os06g23870, LOC_Os06g25010, LOC_Os06g27560, LOC_Os06g29804, LOC_Os06g30640, LOC_Os06g31090, LOC_Os06g32980, LOC_Os06g32990,
LOC_Os06g33180, LOC_Os06g33570, LOC_Os06g33970, LOC_Os06g34120, LOC_Os06g34450, LOC_Os06g35410, LOC_Os06g35560, LOC_Os06g35910, LOC_Os06g35970, LOC_Os06g36160, LOC_Os06g36180, LOC_Os06g36390, LOC_Os06g36560, LOC_Os06g36670, LOC_Os06g36710, LOC_Os06g37180, LOC_Os06g37660, LOC_Os06g38660, LOC_Os06g39140, LOC_Os06g39624, LOC_Os06g39760, LOC_Os06g39912, LOC_Os06g40120, LOC_Os06g40360, LOC_Os06g40650,
LOC_Os06g40720, LOC_Os06g41120, LOC_Os06g42790, LOC_Os06g43030, LOC_Os06g43430, LOC_Os06g43570, LOC_Os06g43590, LOC_Os06g43700, LOC_Os06g43810, LOC_Os06g43850, LOC_Os06g43860, LOC_Os06g43900, LOC_Os06g44010, LOC_Os06g44910, LOC_Os06g45090, LOC_Os06g45110, LOC_Os06g45140, LOC_Os06g45184, LOC_Os06g45300, LOC_Os06g45510, LOC_Os06g45540, LOC_Os06g45710, LOC_Os06g45890, LOC_Os06g46680, LOC_Os06g46820,
LOC_Os06g47200, LOC_Os06g47650, LOC_Os06g47860, LOC_Os06g47890, LOC_Os06g48040, LOC_Os06g48160, LOC_Os06g48230, LOC_Os06g48320, LOC_Os06g48350, LOC_Os06g48590, LOC_Os06g48600, LOC_Os06g48680, LOC_Os06g49030, LOC_Os06g49110, LOC_Os06g49480, LOC_Os06g49640, LOC_Os06g49700, LOC_Os06g49760, LOC_Os06g49770, LOC_Os06g49780, LOC_Os06g49790, LOC_Os06g50000, LOC_Os06g50040, LOC_Os06g50146, LOC_Os06g50230,
LOC_Os06g50380, LOC_Os06g50420, LOC_Os06g50650, LOC_Os06g50870, LOC_Os06g50880, LOC_Os06g50900, LOC_Os06g50940, LOC_Os06g50950, LOC_Os06g51029, LOC_Os06g51050, LOC_Os06g51060, LOC_Os06g51150, LOC_Os06g51260, LOC_Os07g01560, LOC_Os07g01660, LOC_Os07g01940, LOC_Os07g01950, LOC_Os07g02000, LOC_Os07g02850, LOC_Os07g02940, LOC_Os07g03180, LOC_Os07g04220, LOC_Os07g04500, LOC_Os07g04530, LOC_Os07g05580,
LOC_Os07g05620, LOC_Os07g05810, LOC_Os07g05830, LOC_Os07g05950, LOC_Os07g06830, LOC_Os07g06850, LOC_Os07g06980, LOC_Os07g06990, LOC_Os07g07000, LOC_Os07g07040, LOC_Os07g07340, LOC_Os07g07470, LOC_Os07g07550, LOC_Os07g07709, LOC_Os07g07930, LOC_Os07g08030, LOC_Os07g08070, LOC_Os07g08760, LOC_Os07g08934, LOC_Os07g09000, LOC_Os07g09010, LOC_Os07g09060, LOC_Os07g09420, LOC_Os07g09600, LOC_Os07g09970,
LOC_Os07g10610, LOC_Os07g10720, LOC_Os07g11060, LOC_Os07g11290, LOC_Os07g12340, LOC_Os07g12390, LOC_Os07g12730, LOC_Os07g12790, LOC_Os07g12830, LOC_Os07g12890, LOC_Os07g13270, LOC_Os07g13810, LOC_Os07g13969, LOC_Os07g14090, LOC_Os07g14150, LOC_Os07g14160, LOC_Os07g14650, LOC_Os07g16364, LOC_Os07g17400, LOC_Os07g19444, LOC_Os07g19470, LOC_Os07g22350, LOC_Os07g22494, LOC_Os07g22504, LOC_Os07g23570,
LOC_Os07g25430, LOC_Os07g26000, LOC_Os07g26690, LOC_Os07g26700, LOC_Os07g27460, LOC_Os07g27810, LOC_Os07g27870, LOC_Os07g27930, LOC_Os07g28400, LOC_Os07g28644, LOC_Os07g29640, LOC_Os07g30940, LOC_Os07g30970, LOC_Os07g31130, LOC_Os07g31190, LOC_Os07g31300, LOC_Os07g31390, LOC_Os07g31490, LOC_Os07g32380, LOC_Os07g32450, LOC_Os07g32460, LOC_Os07g32800, LOC_Os07g33660, LOC_Os07g33680, LOC_Os07g33780,
LOC_Os07g34940, LOC_Os07g35140, LOC_Os07g35330, LOC_Os07g35370, LOC_Os07g35380, LOC_Os07g35540, LOC_Os07g36080, LOC_Os07g36170, LOC_Os07g36190, LOC_Os07g36210, LOC_Os07g36544, LOC_Os07g36590, LOC_Os07g36600, LOC_Os07g36780, LOC_Os07g37030, LOC_Os07g37100, LOC_Os07g37210, LOC_Os07g37650, LOC_Os07g37740, LOC_Os07g37890, LOC_Os07g38170, LOC_Os07g38540, LOC_Os07g38840, LOC_Os07g38970, LOC_Os07g39210,
LOC_Os07g39270, LOC_Os07g39350, LOC_Os07g39470, LOC_Os07g39710, LOC_Os07g39870, LOC_Os07g40290, LOC_Os07g40320, LOC_Os07g40580, LOC_Os07g40620, LOC_Os07g40710, LOC_Os07g41070, LOC_Os07g41370, LOC_Os07g41460, LOC_Os07g41640, LOC_Os07g42220, LOC_Os07g42500, LOC_Os07g42890, LOC_Os07g42940, LOC_Os07g43070, LOC_Os07g43290, LOC_Os07g43730, LOC_Os07g43940, LOC_Os07g44140, LOC_Os07g44180, LOC_Os07g44610,
LOC_Os07g44620, LOC_Os07g44744, LOC_Os07g44790, LOC_Os07g44890, LOC_Os07g45060, LOC_Os07g45320, LOC_Os07g46370, LOC_Os07g46380, LOC_Os07g46430, LOC_Os07g46670, LOC_Os07g46800, LOC_Os07g46852, LOC_Os07g47340, LOC_Os07g47460, LOC_Os07g47660, LOC_Os07g47670, LOC_Os07g48244, LOC_Os07g48510, LOC_Os07g48570, LOC_Os07g48630, LOC_Os07g48730, LOC_Os07g48820, LOC_Os07g48870, LOC_Os07g49114, LOC_Os07g49270,
LOC_Os08g01180, LOC_Os08g01290, LOC_Os08g01380, LOC_Os08g01390, LOC_Os08g01770, LOC_Os08g01840, LOC_Os08g01910, LOC_Os08g02060, LOC_Os08g02080, LOC_Os08g02340, LOC_Os08g02400, LOC_Os08g02420, LOC_Os08g02460, LOC_Os08g02540, LOC_Os08g02640, LOC_Os08g02860, LOC_Os08g03290, LOC_Os08g03350, LOC_Os08g03370, LOC_Os08g03400, LOC_Os08g03570, LOC_Os08g03579, LOC_Os08g04090, LOC_Os08g04130, LOC_Os08g04230,
LOC_Os08g04340, LOC_Os08g04350, LOC_Os08g04360, LOC_Os08g04390, LOC_Os08g04460, LOC_Os08g04620, LOC_Os08g04630, LOC_Os08g04810, LOC_Os08g05550, LOC_Os08g06010, LOC_Os08g06040, LOC_Os08g06100, LOC_Os08g06140, LOC_Os08g06210, LOC_Os08g06280, LOC_Os08g06430, LOC_Os08g06550, LOC_Os08g09010, LOC_Os08g09180, LOC_Os08g09240, LOC_Os08g09250, LOC_Os08g10020, LOC_Os08g10608, LOC_Os08g12750, LOC_Os08g13280,
LOC_Os08g13320, LOC_Os08g13469, LOC_Os08g13840, LOC_Os08g13920, LOC_Os08g15050, LOC_Os08g15204, LOC_Os08g15230, LOC_Os08g15296, LOC_Os08g15322, LOC_Os08g15650, LOC_Os08g16050, LOC_Os08g16480, LOC_Os08g16559, LOC_Os08g16930, LOC_Os08g17320, LOC_Os08g19670, LOC_Os08g21350, LOC_Os08g23150, LOC_Os08g24182, LOC_Os08g24310, LOC_Os08g25380, LOC_Os08g25590, LOC_Os08g27720, LOC_Os08g27850, LOC_Os08g28860,
LOC_Os08g29520, LOC_Os08g29660, LOC_Os08g31090, LOC_Os08g31410, LOC_Os08g31850, LOC_Os08g32130, LOC_Os08g32850, LOC_Os08g32980, LOC_Os08g33150, LOC_Os08g33210, LOC_Os08g33370, LOC_Os08g33420, LOC_Os08g33710, LOC_Os08g33810, LOC_Os08g33920, LOC_Os08g34140, LOC_Os08g34150, LOC_Os08g34170, LOC_Os08g34270, LOC_Os08g34280, LOC_Os08g34290, LOC_Os08g34800, LOC_Os08g35190, LOC_Os08g35600, LOC_Os08g35740,
LOC_Os08g35760, LOC_Os08g36480, LOC_Os08g36840, LOC_Os08g36910, LOC_Os08g37050, LOC_Os08g37320, LOC_Os08g37370, LOC_Os08g37432, LOC_Os08g37444, LOC_Os08g37670, LOC_Os08g37760, LOC_Os08g37790, LOC_Os08g37800, LOC_Os08g38460, LOC_Os08g38880, LOC_Os08g38900, LOC_Os08g39080, LOC_Os08g39090, LOC_Os08g39300, LOC_Os08g39310, LOC_Os08g39350, LOC_Os08g40150, LOC_Os08g40200, LOC_Os08g40590, LOC_Os08g40620,
LOC_Os08g40790, LOC_Os08g41210, LOC_Os08g41340, LOC_Os08g41470, LOC_Os08g41990, LOC_Os08g42000, LOC_Os08g42020, LOC_Os08g42050, LOC_Os08g42370, LOC_Os08g42390, LOC_Os08g42420, LOC_Os08g42440, LOC_Os08g42570, LOC_Os08g42740, LOC_Os08g42950, LOC_Os08g43210, LOC_Os08g43320, LOC_Os08g43470, LOC_Os08g43550, LOC_Os08g43580, LOC_Os08g44210, LOC_Os08g44390, LOC_Os08g44400, LOC_Os08g44440, LOC_Os08g44450,
LOC_Os08g44480, LOC_Os08g44680, LOC_Os08g44830, LOC_Os08g44950, LOC_Os08g45010, LOC_Os08g45180, LOC_Os08g45210, LOC_Os09g00999, LOC_Os09g01000, LOC_Os09g02400, LOC_Os09g02530, LOC_Os09g02710, LOC_Os09g03090, LOC_Os09g03620, LOC_Os09g04050, LOC_Os09g04790, LOC_Os09g05020, LOC_Os09g06770, LOC_Os09g07510, LOC_Os09g07800, LOC_Os09g07900, LOC_Os09g07920, LOC_Os09g08390, LOC_Os09g08464, LOC_Os09g09650,
LOC_Os09g10000, LOC_Os09g10201, LOC_Os09g10274, LOC_Os09g10720, LOC_Os09g11450, LOC_Os09g11460, LOC_Os09g12560, LOC_Os09g12570, LOC_Os09g12770, LOC_Os09g15330, LOC_Os09g15480, LOC_Os09g15770, LOC_Os09g16330, LOC_Os09g16510, LOC_Os09g16760, LOC_Os09g17146, LOC_Os09g17152, LOC_Os09g17740, LOC_Os09g19734, LOC_Os09g19750, LOC_Os09g20024, LOC_Os09g20180, LOC_Os09g20220, LOC_Os09g20260, LOC_Os09g20900,
LOC_Os09g20990, LOC_Os09g21470, LOC_Os09g21770, LOC_Os09g22440, LOC_Os09g22505, LOC_Os09g23160, LOC_Os09g23350, LOC_Os09g23570, LOC_Os09g23620, LOC_Os09g23690, LOC_Os09g23740, LOC_Os09g23780, LOC_Os09g23894, LOC_Os09g24320, LOC_Os09g24330, LOC_Os09g24540, LOC_Os09g24700, LOC_Os09g25060, LOC_Os09g25090, LOC_Os09g25290, LOC_Os09g25314, LOC_Os09g25320, LOC_Os09g25500, LOC_Os09g25720, LOC_Os09g25760,
LOC_Os09g25850, LOC_Os09g25900, LOC_Os09g26420, LOC_Os09g26880, LOC_Os09g26900, LOC_Os09g26960, LOC_Os09g27960, LOC_Os09g27970, LOC_Os09g28180, LOC_Os09g28850, LOC_Os09g29370, LOC_Os09g29380, LOC_Os09g30300, LOC_Os09g30478, LOC_Os09g30490, LOC_Os09g31200, LOC_Os09g31260, LOC_Os09g31400, LOC_Os09g31970, LOC_Os09g32274, LOC_Os09g32330, LOC_Os09g32810, LOC_Os09g33500, LOC_Os09g33559, LOC_Os09g33670,
LOC_Os09g33790, LOC_Os09g33800, LOC_Os09g33820, LOC_Os09g33950, LOC_Os09g33970, LOC_Os09g33980, LOC_Os09g33986, LOC_Os09g34020, LOC_Os09g34100, LOC_Os09g34190, LOC_Os09g34280, LOC_Os09g35680, LOC_Os09g35730, LOC_Os09g35960, LOC_Os09g35970, LOC_Os09g36100, LOC_Os09g36120, LOC_Os09g36200, LOC_Os09g36450, LOC_Os09g36770, LOC_Os09g36800, LOC_Os09g36990, LOC_Os09g37510, LOC_Os09g38020, LOC_Os09g38040,
LOC_Os09g38110, LOC_Os09g38320, LOC_Os09g38530, LOC_Os09g38560, LOC_Os09g38840, LOC_Os09g38910, LOC_Os09g38920, LOC_Os09g39400, LOC_Os09g39430, LOC_Os09g39440, LOC_Os09g39540, LOC_Os09g39560, LOC_Os09g39770, LOC_Os09g39780, LOC_Os09g39940, LOC_Os10g01060, LOC_Os10g01290, LOC_Os10g01610, LOC_Os10g02040, LOC_Os10g02270, LOC_Os10g02630, LOC_Os10g03850, LOC_Os10g05680, LOC_Os10g05970, LOC_Os10g05980,
LOC_Os10g05990, LOC_Os10g10080, LOC_Os10g13810, LOC_Os10g13914, LOC_Os10g14011, LOC_Os10g14180, LOC_Os10g14194, LOC_Os10g17280, LOC_Os10g17489, LOC_Os10g19910, LOC_Os10g20250, LOC_Os10g21266, LOC_Os10g21310, LOC_Os10g21590, LOC_Os10g21930, LOC_Os10g22050, LOC_Os10g22430, LOC_Os10g22520, LOC_Os10g22950, LOC_Os10g23220, LOC_Os10g23310, LOC_Os10g23820, LOC_Os10g23900, LOC_Os10g25400, LOC_Os10g25420,
LOC_Os10g25830, LOC_Os10g26050, LOC_Os10g26150, LOC_Os10g26540, LOC_Os10g26720, LOC_Os10g26990, LOC_Os10g28050, LOC_Os10g28080, LOC_Os10g28350, LOC_Os10g28610, LOC_Os10g30080, LOC_Os10g30150, LOC_Os10g30520, LOC_Os10g30600, LOC_Os10g30610, LOC_Os10g30790, LOC_Os10g31000, LOC_Os10g31040, LOC_Os10g31320, LOC_Os10g31330, LOC_Os10g31420, LOC_Os10g31460, LOC_Os10g32520, LOC_Os10g32680, LOC_Os10g32970,
LOC_Os10g33130, LOC_Os10g33230, LOC_Os10g33660, LOC_Os10g33855, LOC_Os10g33970, LOC_Os10g34020, LOC_Os10g34520, LOC_Os10g34730, LOC_Os10g35060, LOC_Os10g35070, LOC_Os10g35294, LOC_Os10g35300, LOC_Os10g35710, LOC_Os10g35840, LOC_Os10g36200, LOC_Os10g36340, LOC_Os10g36350, LOC_Os10g36650, LOC_Os10g36660, LOC_Os10g37190, LOC_Os10g37340, LOC_Os10g37420, LOC_Os10g37510, LOC_Os10g37710, LOC_Os10g37770,
LOC_Os10g37830, LOC_Os10g38080, LOC_Os10g38140, LOC_Os10g38206, LOC_Os10g38590, LOC_Os10g38950, LOC_Os10g39120, LOC_Os10g39420, LOC_Os10g39470, LOC_Os10g39520, LOC_Os10g39540, LOC_Os10g39770, LOC_Os10g39920, LOC_Os10g40410, LOC_Os10g40480, LOC_Os10g40570, LOC_Os10g40720, LOC_Os10g41020, LOC_Os10g41240, LOC_Os10g41410, LOC_Os10g41510, LOC_Os10g41520, LOC_Os10g41534, LOC_Os10g41749, LOC_Os10g41800,
LOC_Os10g42190, LOC_Os10g42420, LOC_Os10g42540, LOC_Os10g42610, LOC_Os10g42650, LOC_Os10g42724, LOC_Os10g42830, LOC_Os11g01040, LOC_Os11g01154, LOC_Os11g01600, LOC_Os11g01740, LOC_Os11g01780, LOC_Os11g02080, LOC_Os11g02130, LOC_Os11g02150, LOC_Os11g02200, LOC_Os11g02240, LOC_Os11g02300, LOC_Os11g02350, LOC_Os11g02379, LOC_Os11g02440, LOC_Os11g03300, LOC_Os11g03370, LOC_Os11g03550, LOC_Os11g04409,
LOC_Os11g04520, LOC_Os11g04670, LOC_Os11g04980, LOC_Os11g05050, LOC_Os11g05100, LOC_Os11g05410, LOC_Os11g05660, LOC_Os11g05860, LOC_Os11g05930, LOC_Os11g06720, LOC_Os11g06770, LOC_Os11g06890, LOC_Os11g06980, LOC_Os11g07020, LOC_Os11g07670, LOC_Os11g07916, LOC_Os11g08100, LOC_Os11g08210, LOC_Os11g08300, LOC_Os11g08380, LOC_Os11g09310, LOC_Os11g09350, LOC_Os11g10420, LOC_Os11g10710, LOC_Os11g11390,
LOC_Os11g11490, LOC_Os11g11960, LOC_Os11g11970, LOC_Os11g11980, LOC_Os11g12330, LOC_Os11g14140, LOC_Os11g14190, LOC_Os11g14544, LOC_Os11g15000, LOC_Os11g18170, LOC_Os11g18947, LOC_Os11g19290, LOC_Os11g24070, LOC_Os11g24610, LOC_Os11g25780, LOC_Os11g26780, LOC_Os11g26790, LOC_Os11g26860, LOC_Os11g26910, LOC_Os11g28470, LOC_Os11g28480, LOC_Os11g29500, LOC_Os11g30360, LOC_Os11g30430, LOC_Os11g30760,
LOC_Os11g31060, LOC_Os11g31650, LOC_Os11g31900, LOC_Os11g32280, LOC_Os11g34450, LOC_Os11g34940, LOC_Os11g35020, LOC_Os11g35410, LOC_Os11g36070, LOC_Os11g36340, LOC_Os11g36480, LOC_Os11g36740, LOC_Os11g37230, LOC_Os11g37640, LOC_Os11g37690, LOC_Os11g37730, LOC_Os11g37950, LOC_Os11g38870, LOC_Os11g38900, LOC_Os11g39130, LOC_Os11g39220, LOC_Os11g40070, LOC_Os11g40570, LOC_Os11g41140, LOC_Os11g41150,
LOC_Os11g42350, LOC_Os11g42500, LOC_Os11g42550, LOC_Os11g44940, LOC_Os11g47510, LOC_Os11g47520, LOC_Os11g47530, LOC_Os11g47560, LOC_Os11g47570, LOC_Os11g47590, LOC_Os11g47610, LOC_Os11g47760, LOC_Os11g47809, LOC_Os11g48030, LOC_Os11g48040, LOC_Os12g01260, LOC_Os12g02080, LOC_Os12g02200, LOC_Os12g02250, LOC_Os12g02300, LOC_Os12g02310, LOC_Os12g02370, LOC_Os12g02830, LOC_Os12g03050, LOC_Os12g03060,
LOC_Os12g03420, LOC_Os12g03470, LOC_Os12g03710, LOC_Os12g03720, LOC_Os12g03730, LOC_Os12g04020, LOC_Os12g04290, LOC_Os12g04440, LOC_Os12g05110, LOC_Os12g05230, LOC_Os12g05260, LOC_Os12g05440, LOC_Os12g06260, LOC_Os12g06490, LOC_Os12g06520, LOC_Os12g07030, LOC_Os12g07580, LOC_Os12g08260, LOC_Os12g08564, LOC_Os12g08730, LOC_Os12g08770, LOC_Os12g09570, LOC_Os12g10720, LOC_Os12g10750, LOC_Os12g10880,
LOC_Os12g11830, LOC_Os12g12080, LOC_Os12g13170, LOC_Os12g13390, LOC_Os12g13674, LOC_Os12g13890, LOC_Os12g16524, LOC_Os12g19381, LOC_Os12g20410, LOC_Os12g21710, LOC_Os12g22839, LOC_Os12g23280, LOC_Os12g24020, LOC_Os12g24490, LOC_Os12g26044, LOC_Os12g27930, LOC_Os12g28015, LOC_Os12g30030, LOC_Os12g31780, LOC_Os12g31850, LOC_Os12g32250, LOC_Os12g32980, LOC_Os12g33300, LOC_Os12g34874, LOC_Os12g36220,
LOC_Os12g37060, LOC_Os12g37410, LOC_Os12g37419, LOC_Os12g37550, LOC_Os12g37720, LOC_Os12g37770, LOC_Os12g37870, LOC_Os12g37960, LOC_Os12g38010, LOC_Os12g38210, LOC_Os12g38270, LOC_Os12g38360, LOC_Os12g38400, LOC_Os12g38430, LOC_Os12g38610, LOC_Os12g38720, LOC_Os12g38910, LOC_Os12g39220, LOC_Os12g39400, LOC_Os12g40520, LOC_Os12g40530, LOC_Os12g40570, LOC_Os12g40830, LOC_Os12g40840, LOC_Os12g41630,
LOC_Os12g41700, LOC_Os12g41930, LOC_Os12g42060, LOC_Os12g42420, LOC_Os12g42430, LOC_Os12g42850, LOC_Os12g42980, LOC_Os12g43350, LOC_Os12g43630, LOC_Os12g43930, LOC_Os12g44000, LOC_Os12g44020, LOC_Os12g44060, LOC_Os12g44170, LOC_Os12g44330
